Organism: Homo sapiens
Source: Harmonizome dataset GAD Gene-Disease Associations
Set type: disease
Association: gene-disease associations curated from genetic association studies
Measurement: genetic association by data aggregation from genome-wide association and other genetic association studies

Genes (25):
APOE BDNF DRD2 ESR1 ETV5 FAIM2 FTO GHRL GHSR GNB3 GNPDA2 GPRC5B IL1RN INSIG2 KCTD15 MC4R MTCH2 MTHFR NEGR1 PPARG SEC16B SH2B1 SLC6A3 TMEM18 UBL5

Set: body weight; obesity
disease cluster belonging to disease group metabolic (Genetic Association Database)
